# long QT syndrome 1

Organism: Homo sapiens
Source: Rat Genome Database disease ontology annotations
Evidence codes: IAGP association of genotype and phenotype; ISS sequence or structural similarity

A long QT syndrome that has material basis in dominant inheritance of mutation in the KCNQ1 gene on chromosome 11p15.5-p15.4.

Genes annotated directly (18):
- CACNA1C (calcium voltage-gated channel subunit alpha1 C): IAGP from ClinVar PMID:15863612
- LOC110121269: IAGP from ClinVar PMID:19716085; IAGP from ClinVar PMID:24033266
- KCNJ2 (potassium inwardly rectifying channel subfamily J member 2): IAGP from ClinVar PMID:11371347; IAGP from ClinVar PMID:12148092; IAGP from ClinVar PMID:25741868
- KCNQ1 (potassium voltage-gated channel subfamily Q member 1): IAGP from ClinVar; IAGP from ClinVar PMID:10024302; IAGP from ClinVar PMID:10086971; 48 more | susceptibility, IAGP from OMIM
- KCNE1 (potassium voltage-gated channel subfamily E regulatory subunit 1): IAGP from ClinVar PMID:15051636; IAGP from ClinVar PMID:16414944
- PTPN11 (protein tyrosine phosphatase non-receptor type 11): IAGP from ClinVar PMID:14644997
- ANK2 (ankyrin 2): IAGP from ClinVar PMID:23861362; IAGP from ClinVar PMID:25741868
- KCNQ1-AS1 (KCNQ1 antisense RNA 1): IAGP from ClinVar; IAGP from ClinVar PMID:19632626; IAGP from ClinVar PMID:19716085
- KCNH2 (potassium voltage-gated channel subfamily H member 2): IAGP from ClinVar PMID:10086971; IAGP from ClinVar PMID:10187793; IAGP from ClinVar PMID:10220144; 10 more
- SNRPE (small nuclear ribonucleoprotein polypeptide E): IAGP from ClinVar PMID:25741868
- CAV3 (caveolin 3): IAGP from ClinVar PMID:25741868
- CALM2 (calmodulin 2): IAGP from ClinVar PMID:11569915; IAGP from ClinVar PMID:17576681; IAGP from ClinVar PMID:23388215; 4 more
- SLC2A2 (solute carrier family 2 member 2): IAGP from ClinVar PMID:11810292
- SNTA1 (syntrophin alpha 1): IAGP from ClinVar PMID:22584458; IAGP from ClinVar PMID:23861362; IAGP from ClinVar PMID:25741868
- BRAF (B-Raf proto-oncogene, serine/threonine kinase): IAGP from ClinVar PMID:25741868
- CALM3 (calmodulin 3): IAGP from ClinVar PMID:11569915; IAGP from ClinVar PMID:17576681; IAGP from ClinVar PMID:23388215; 4 more
- SCN5A (sodium voltage-gated channel alpha subunit 5): IAGP from ClinVar; IAGP from ClinVar PMID:10200053; IAGP from ClinVar PMID:10508990; 16 more
- AKAP9 (A-kinase anchoring protein 9): IAGP from ClinVar; IAGP from ClinVar PMID:25741868; IAGP from ClinVar PMID:28492532

Identifier: DOID:0110644
Synonyms: long QT syndrome, LQT1 subtype; long QT syndrome type 1; LQT1; LQT1 subtype; ventricular fibrillation with prolonged QT interval
Parent terms: is a autosomal dominant disease; is a digenic disease; is a long QT syndrome
